Organism: Macaca mulatta
Source: Gene Ontology annotations
Aspect: biological process
Evidence codes: ISS sequence or structural similarity

Genes annotated directly (1):
- CYP4F11 (cytochrome P450 family 4 subfamily F member 11): involved in, ISS

GO term: leukotriene B4 catabolic process
The chemical reactions and pathways resulting in the breakdown of leukotriene B4, a leukotriene composed of (6Z,8E,10E,14Z)-eicosatetraenoic acid having (5S)- and (12R)-hydroxy substituents.
Identifier: GO:0036101
Synonyms: leukotriene B4 breakdown; leukotriene B4 catabolism; leukotriene B4 degradation; LTB4 catabolism
Parent terms: is a leukotriene catabolic process; is a leukotriene B4 metabolic process; is a long-chain fatty acid catabolic process; is a icosanoid catabolic process
